mitochondrial envelope
Homo sapiens, Gene Ontology annotations

The double lipid bilayer enclosing the mitochondrion and separating its contents from the cell cytoplasm; includes the intermembrane space.

Identifier: GO:0005740
Parent terms: is a organelle envelope; part of mitochondrion
Child terms with annotated genes: mitochondrial permeability transition pore complex (8); mitochondrial intermembrane space (92); mitochondrial membrane (812)
Aspect: cellular component
Further genes annotated only to more specific terms: 840
Evidence codes: IBA biological aspect of ancestor; IDA direct assay; IEA electronic annotation; ISS sequence or structural similarity; TAS traceable author statement

Genes annotated directly (9):
- ADAP2 (ArfGAP with dual PH domains 2): located in, ISS PMID:12018390
- BIK (BCL2 interacting killer): is active in, IBA
- SDHD (succinate dehydrogenase complex subunit D): located in, TAS PMID:9533030; IEA
- SLC25A20 (solute carrier family 25 member 20): is active in, IBA
- MAOB (monoamine oxidase B): located in, TAS PMID:7063850
- HADHB (hydroxyacyl-CoA dehydrogenase trifunctional multienzyme complex subunit beta): located in, TAS PMID:1550553
- CIDEA (cell death inducing DFFA like effector a): located in, ISS; IEA
- FKBP8 (FKBP prolyl isomerase 8): is active in, IBA | located in, IEA
- ABCB6 (ATP binding cassette subfamily B member 6 (LAN blood group)): located in, IDA PMID:10837493

Genes annotated directly: located in, IEA (7):
- HSD17B8 (hydroxysteroid 17-beta dehydrogenase 8)
- BNIP3 (BCL2 interacting protein 3)
- BNIP3L (BCL2 interacting protein 3 like)
- IMMT (inner membrane mitochondrial protein)
- COX5B (cytochrome c oxidase subunit 5B)
- TOMM20 (translocase of outer mitochondrial membrane 20)
- UCP1 (uncoupling protein 1)
